Compound: Dronedarone
Species: Homo sapiens
Database: DSigDB
Evidence: text mining of abstracts

Genes named with it (1):
- F9 (coagulation factor IX): PMID 21135805, 20345495, 20410533, 21352091, 20842548
